Organism: Homo sapiens
Source: Rat Genome Database disease ontology annotations
Evidence codes: IAGP association of genotype and phenotype

Genes annotated directly (1):
- INTS8 (integrator complex subunit 8): IAGP from ClinVar; IAGP from OMIM; IAGP from ClinVar PMID:25741868; 1 more

Disease: NEURODEVELOPMENTAL DISORDER WITH CEREBELLAR HYPOPLASIA AND SPASTICITY
Identifier: DOID:9009083
Synonyms: INTS8-RELATED CONDITION; NEDCHS
Parent terms: is a cerebellar hypoplasia; is a Neurodevelopmental Disorders; is a Muscle Spasticity
